Gene list: BSG
Species: Homo sapiens
Database: Enrichr library BioPlex 2017
Set type: proteins that physically interact with the named protein or belong to its complex
Resource: http://bioplex.hms.harvard.edu/

Genes (75):
- ABCD1 (ATP binding cassette subfamily D member 1)
- ACAD10 (acyl-CoA dehydrogenase family member 10)
- ATM (ATM serine/threonine kinase)
- ATP2B4 (ATPase plasma membrane Ca2+ transporting 4)
- ATR (ATR checkpoint kinase)
- BTAF1 (B-TFIID TATA-box binding protein associated factor 1)
- C19orf25 (chromosome 19 open reading frame 25)
- CAND2 (cullin associated and neddylation dissociated 2 (putative))
- CDYL (chromodomain Y like)
- CLASP1 (cytoplasmic linker associated protein 1)
- COG1 (component of oligomeric golgi complex 1)
- COG2 (component of oligomeric golgi complex 2)
- COG3 (component of oligomeric golgi complex 3)
- COG5 (component of oligomeric golgi complex 5)
- COG7 (component of oligomeric golgi complex 7)
- COG8 (component of oligomeric golgi complex 8)
- DDX23 (DEAD-box helicase 23)
- DNAAF5 (dynein axonemal assembly factor 5)
- DNM3 (dynamin 3)
- DSTYK (dual serine/threonine and tyrosine protein kinase)
- EARS2 (glutamyl-tRNA synthetase 2, mitochondrial)
- ECPAS (Ecm29 proteasome adaptor and scaffold)
- EDC4 (enhancer of mRNA decapping 4)
- EXOC2 (exocyst complex component 2)
- EXOC3 (exocyst complex component 3)
- EXOC4 (exocyst complex component 4)
- FASTKD1 (FASTK mitochondrial RNA regulator 1)
- FASTKD3 (FASTK mitochondrial RNA regulator 3)
- FASTKD4 (FASTK mitochondrial RNA regulator 4)
- GCFC2 (GC-rich sequence DNA-binding factor 2)
- GCN1 (GCN1 activator of EIF2AK4)
- GNPAT (glyceronephosphate O-acyltransferase)
- GPD1L (glycerol-3-phosphate dehydrogenase 1 like)
- HEATR6 (HEAT repeat containing 6)
- HSPA12A (heat shock protein family A (Hsp70) member 12A)
- INTS5 (integrator complex subunit 5)
- IPO11 (importin 11)
- IPO8 (importin 8)
- IQCB1 (IQ motif containing B1)
- KNTC1 (kinetochore associated 1)
- LARS2 (leucyl-tRNA synthetase 2, mitochondrial)
- MAP2K7 (mitogen-activated protein kinase kinase 7)
- MDN1 (midasin AAA ATPase 1)
- METTL15 (methyltransferase 15, mitochondrial 12S rRNA N4-cytidine)
- MISO1 (mitochondrial inner membrane subdomain organizer 1)
- MTOR (mechanistic target of rapamycin kinase)
- NLRX1 (NLR family member X1)
- PARL (presenilin associated rhomboid like)
- PDS5A (PDS5 cohesin associated factor A)
- PDS5B (PDS5 cohesin associated factor B)
- PRPF6 (pre-mRNA processing factor 6)
- PRPF8 (pre-mRNA processing factor 8)
- RIF1 (replication timing regulatory factor 1)
- RINT1 (RAD50 interactor 1)
- SAMD1 (sterile alpha motif domain containing 1)
- SIRAL1 (SIR2 antiphage like 1)
- SLC25A24 (solute carrier family 25 member 24)
- STEAP3 (STEAP3 metalloreductase)
- SUGCT (succinyl-CoA:glutarate-CoA transferase)
- SYMPK (symplekin scaffold protein)
- TARBP1 (tRNA guanosine 2 -O-methyltransferase TARBP1)
- TBCD (tubulin folding cofactor D)
- TELO2 (telomere maintenance 2)
- TTC28 (tetratricopeptide repeat domain 28)
- TTI2 (TELO2 interacting protein 2)
- UFL1 (UFM1 specific ligase 1)
- UTP20 (UTP20 small subunit processome component)
- VPS35L (VPS35 endosomal protein sorting factor like)
- VPS50 (VPS50 subunit of EARP/GARPII complex)
- VPS51 (VPS51 subunit of GARP complex)
- VPS52 (VPS52 subunit of GARP complex)
- VPS53 (VPS53 subunit of GARP complex)
- XPO4 (exportin 4)
- XPO7 (exportin 7)
- ZW10 (zw10 kinetochore protein)
